Gene set: Interneuron-selective Cell Brain Mouse
Species: Mus musculus
Database: Enrichr library CellMarker 2024
Set type: marker genes of a cell type
Resource: http://bio-bigdata.hrbmu.edu.cn/CellMarker/

Genes (22):
Ostf1 Ptms Cracdl Dlgap3 Rgs16 Npy2r Chrna4 Rasd2 Tpbg Lrrc3b Egfr Sema5b Celsr3 St3gal1 Kcnh3 Cpox Slc12a4 Nr2e1 Rprm Unc5a Wscd2 Dok7
